Gene list: Spz1
Species: Mus musculus (genes given as human orthologs)
Database: Harmonizome dataset JASPAR Predicted Mouse Transcription Factor Targets 2025
Description: spermatogenic leucine zipper 1. This gene encodes a bHLH-zip transcription factor which functions in the mitogen-activate protein kinase (MAPK) signaling pathway. Because of its role in the upregulation of cell proliferation and tumorigenesis, this gene may serve as a target for Ras-induced tumor treatments. [provided by RefSeq, Oct 2011] (NCBI Entrez Gene Database, 84654)
Link: https://ncbi.nlm.nih.gov/gene/79401
Set type: transcription factor
Association: target gene-transcription factor associations predicted using known transcription factor binding site motifs
Measurement: association by computational motif search

Genes (2243):
KRTAP4-5, DEFA6, SYCP3, SPIN2B, VN1R5, KRTAP4-3, PRAMEF7, FAM9B, KLK1, KRTAP5-2, ALYREF, LY6S, KRTAP4-1, ZNF34, KRTAP10-11, GSDMC, MAGEA10, H2AL3, PRL, SERPINA3, FBXW12, CLDN34, POTEA, EIF1AY, IFNA7,
CD300LF, SSX4B, SERPINA1, OR5P2, OR2T5, OR4C15, MAGEB6, MRGPRX1, HSD3B1, CES1, SERPINB9, DDX59-AS1, SPOP, SLC38A1, ZNF429, OR2AG2, TPGS1, OR5AN1, KRTAP13-3, RBMY1D, OR8K3, RNASE3, OR5B3, OAS1, PCDHB5,
H2BC13, PLSCR1, CWC22, RNF26, OR4X2, PRSS2, OR5H15, SLC60A2, KRTAP5-11, CDH24, LOC107987479, ZRSR2, OR10AG1, OR10A3, TCL1B, ENO2, CSTA, TAS2R14, FPR2, OR10AD1, DPP9, APOL3, SLC7A8, AADACL4, H4C15,
GSTM1, GBP6, TPSB2, GAL3ST3, CD200R1, ZNF780A, CDC5L, OR7G1, KLRC1, CLEC2D, BTBD2, GFY, ADCY8, ATP2B4, S100A9, MSANTD5, SPNS1, ZP3, BCL2L12, RDH16, FGD2, ZNF845, PNKD, MCAM, MICALL1,
ERH, KLRB1, PLA2G4E, FKBP11, PLPPR4, OR9I1, AMH, KCNH8, LAMA4, EEF1A2, ERVFRD-1, SOAT2, GNB3, CRTC1, RTL8C, ASDURF, SLFN11, LHFPL6, ERICH6B, CES2, GPR50, SP8, CYP3A5, FAM193B, CLEC4F,
DPT, CS, PDCD1, ANKRD44, RUVBL2, SPAM1, SLC1A6, PSMG4, OR5T2, MEX3D, TMEM200A, GSDMA, KIF3C, TSPAN32, TP53RK, NPS, KMT2A, CYP4F8, CD55, YEATS4, GUCY2D, LILRB5, OR2Y1, OR2A14, BAG4,
NLRP9, OR4C46, LSM1, ROGDI, RXFP4, TCTN1, CD209, LBP, SRP9, OR8G5, TAS2R13, ERAS, SGK3, RRAGC, XRCC4, MPL, PPP1R2B, SERPINB3, RNF7, PDIA2, PLIN4, DRC11, OR2A1, SPAG7, STK39,
QTGAL, SNRPD2, THRB, RPS6KA2, KLK10, OTOL1, FGF9, FMO5, RNF224, GPR31, FUT1, PGAP1, CES3, PUSL1, ACAP3, GLB1L3, GABRA3, SCO2, CDS2, CHST11, FGF8, UBE2Q1, EPHA2, ATG4A, GPRIN1,
FBXL2, SEMA4F, BRIP1, DSC3, SSR2, ATP2A1, DNAH7, APOA5, TGIF1, CIMIP2A, SLC38A12, DEFB132, OR14J1, TXN2, SEC14L3, CNFN, ZNF791, RNF167, METAP1D, OSR1, OR51F1, CDK7, PHF11, GCGR, ZFPM1,
HSPB8, CD81, LUM, MTA1, TIRAP, PPP1R9B, DDX18, ARX, CHRNB4, HBEGF, AURKAIP1, KDM6A, EHHADH, ZNF747, ZNF688, DNAAF11, PLPPR3, EPX, MS4A6A, OR5V1, OR52R1, SERPINB6, UGDH, GPD1, KSR2,
STRIP2, ARHGEF1, DNM2, UNC119, PSMA2, DCUN1D1, CCL8, SLC5A8, ZDHHC12, PANX3, MRPL32, PSMF1, OR4C16, UBE2U, RASL10B, PIK3R5, MPP2, SNX6, TMOD4, PLA2G12B, IL33R, REG1B, RRP7A, ADGRF3, PPFIBP2,
MARCKSL1, NYX, TXNL4B, TIMP2, DHX38, CCDC33, RAB33B, SETD1B, HSPH1, PDPK1, NAT8, MOGAT2, DENND1C, KCNJ14, TBX20, ZNF724, TSC22D4, MSMB, PDZD2, MXRA8, GKN1, P2RX6, SERPINA2, CHGB, VPREB1,
PPP1R17, SULT2A1, DQX1, OR2AJ1, TRIM63, HBQ1, LMNTD2, OR6B3, BTBD17, GPR119, LRRFIP2, PCDH11Y, PMIS2, NTF4, FUT9, RAVER1, MRGPRG, SUPT20HL2, CSF2RB, CD164L2, NDRG3, COL3A1, IL24, DCAF15, UTP25,
ATP1A4, NUP210, PSTPIP1, OR7A17, ADRM1, NCF1, ERBB4, GTF3C2, IL31RA, DEPTOR, SCYL1, PLB1, PNPLA2, RABAC1, WFDC8, DCAF12L2, LPAR4, EPN3, TTC36, NXF2, NRXN2, PMPCB, ACOT1, OR8D1, LSAMP,
HSD17B8, OR14C36, DUSP28, CARTPT, TUBB6, PDZK1IP1, AWAT1, CLDN20, SCRN1, SLC52A1, ARHGAP26, TBPL2, CSF3R, ANKRD39, WDR20, SLC10A4, MPG, COPG1, SMIM9, HEXA, MLST8, NANOS3, FBXL6, IL11RA, SPEM3,
KRTAP11-1, LRRC37A2, NT5DC1, TMEM203, ZC3H10, CCL27, NDOR1, RASEF, VCP, DIRAS1, SLC16A8, PAX9, PKP3, SACK1G, WDR81, CSRP1, LRFN3, GATD1, OPN1MW3, SYCE1, FBXO40, SUPT16H, ZC3H14, ABCG1, ZP4,
UGT3A2, ZKSCAN4, SLFN12L, M6PR, ZNF646, LPA, NEUROD2, HIPK4, ABHD14A, CACNG1, ADAMTSL3, ATPAF1, SETDB1, FAM171A2, ABHD14B, RCAN2, TRARG1, GSG1L2, TAGLN3, KNCN, CYP2J2, CD34, PFKFB1, IDH3B, ANG,
BMP4, MX1, FOXR2, EHD2, TNFRSF13C, KIRREL2, C1QL3, GJD2, TRPA1, YIPF2, DPEP2NB, RAB33A, GSTA5, SAMD8, TRMU, SH3GLB1, CYP1A1, APOH, ABHD17A, MYLIP, ANKRD2, INPP5J, AREG, GALP, PLA2G10,
ZNF804A, UPP1, CHML, CEP55, GNAT2, CC2D2B, RCCD1, RPLP2, CCL5, FGF21, KIRREL3, IL1RAPL2, MBD4, MIA, EID2, BLNK, OPN3, XRCC5, NUMBL, PDE7A, CXADR, SLC29A2, LRRC43, APOO, WAS,
SPTSSA, SPON2, ATG4D, CIC, KDM6B, SLC22A13, SMARCD3, ARPC1B, SOX6, DNM1, BBS5, CCDC93, CCNT1, TMEM178A, CENPS-CORT, SPATA31H1, PHACTR1, CDADC1, DYNLT1, SST, IL15, OR2AK2, KIF7, RUFY2, ANKRD33,
EXOSC6, INPP5B, DDX56, NABP2, ZNF561, ZNF260, TSFM, AAMP, DZIP1L, ADAMTSL2, RNF41, IRF7, MAD2L1BP, CXCL12, METAP2, MPIG6B, DLX6, BSPH1, OR7E24, SARNP, CYP2W1, ADM2, TAS2R42, DBNDD1, MAP3K3,
SLC38A4, KRTAP16-1, MB21D2, ASGR2, ZNF341, TNFRSF4, MYCT1, PTGES, PROKR2, CSRP2, P2RY1, CLEC3A, OLA1, CIDEB, INTS13, CCDC9B, MARCHF10, PCARE, ADRA2A, PLA2G2E, SMARCC2, LHX2, SVOPL, SAMD7, TMBIM1,
SNX33, OR6C74, SACK1F, VSIG10L, TRPM7, LONP1, AGBL2, NOL10, CLN3, PRR22, AFTPH, TMEM89, INA, TES, CRISP3, DACH1, CD163, REXO4, CTU1, S1PR3, CDK5, TACR1, RBM47, OR7D4, CMKLR1,
EIPR1, SPATA31G1, NLGN2, PDXK, FANCG, RNASEH2A, GOLGB1, MAP7, DRD1, TNP1, CALHM1, ULK3, ATAT1, UBE2D1, BANK1, RAB3IL1, KANK2, CLPSL2, DCST1, HYDIN, PHYKPL, UBP1, SSTR1, DMAP1, PTPRD,
UNG, NAGPA, KIZ, ISOC2, CALCR, CCR8, BEST1, VWA5A, HSPA4, ASB8, SPTAN1, SMIM44, NPM2, MRPL13, CYS1, CAMK2A, ACCSL, ZNF2, DBX1, SLC24A5, ARHGEF9, IPO8, GGN, CIRBP, PITRM1,
SGCA, CACNA1H, SPESP1, MYRF, INHBE, HRH2, ZSWIM4, ITFG2, MRPL37, PPP2CA, HAL, LTA, IARS2, SLC2A7, CFAP157, CCDC188, OR52P1, SLC60A1, SYT5, KCNA2, SPRR3, SLC37A1, KIAA1549, DPEP3, OR1B1,
CHRM1, GCM2, BOD1L1, ARID5A, SSH3, MPP7, TMC6, TMC8, MANEAL, NUDT11, SMURF1, FAM89B, FRA10AC1, GHRL, SBNO2, PPARA, CHRNE, STK17B, IPO13, PIGU, PRKCA, KCNAB2, IFNL2, SPATA20, PCP4L1,
SYNGAP1, CIMIP2C, TEKTL1, COX5B, PLCD4, ADARB2, CCL19, TRIM50, MIEF2, CMC4, SLC24A4, JPH4, OR2AP1, SGMS1, AXIN2, NOL7, NOL3, TANGO2, SLC5A9, TXLNG, BRSK2, HID1, ARVCF, MAB21L4, H1-8,
NAT9, MMAB, CHCHD4, OCM, CEL, SPRED3, KLK6, LHFPL3, CUEDC1, WDR45B, ASAH2, PIK3R2, CIB2, SDHB, G6PC3, HSPE1, SPPL2A, TMEM214, CROT, NANOS1, N4BP1, SEMA6D, SCARA3, SLC9A7, RIC3,
TASOR2, TMEM278, FOXN1, SAMD4A, SLC38A3, MBTD1, OR5W2, RUNX1T1, TFDP2, UPF3A, GPR179, CHRDL2, NFRKB, DBH, UTP18, DPYSL5, SFTPD, KRTAP4-12, AIG1, CD276, CFAP46, COG7, RBMS2, LTF, TAC3,
OLFML3, MAT2B, MRPL47, EXOSC1, LARP1B, TGM4, ANXA6, SMARCB1, SNRNP70, CSE1L, RET, LRP12, PHTF2, UNC80, CEBPZOS, MT4, DENND2D, TAAR8, PTPN20, ENTPD3, CDH10, CDC20B, EXTL1, RFX1, KRT4,
SLC34A3, ADAM20, TPH1, ADGRE5, NAPSA, PET117, ZDHHC16, LOC390937, ASPHD2, BRD10, PSME1, CARNMT1, KAT14, CSTPP1, SYSRN, XRCC1, TSPAN12, TAGAP, SYNGR4, CCDC3, CD8A, SLC19A3, TMEM72, FSIP2, PRKCD,
PINLYP, CXCL10, H2AC4, H2BC4, SLC75A1, LYPD8, TMED5, DHDDS, SYMPK, HOXB4, BGLAP, GJB5, C4A, CPNE8, WDR83, ACOT9, DTD1, ABHD2, OR2H1, ETV2, MNMIP1, OR5D18, ZNF668, RIBC2, IL21R,
DHODH, SMC1B, RSPH14, CATSPERQ, LIMK1, GMFG, RAB12, STX16, IFFO1, ADGRA2, MIA3, FAM110A, PANK2, SYT8, CREG1, MAP3K5, RASSF7, ATF3, ARHGAP36, SPOCK2, NUBP2, PTP4A3, TMEM94, WNT10B, MOCS1,
PTP4A2, MYH10, PLD4, HNRNPR, PTGR2, WDR73, SPAG6, HYAL2, ACOT7, CCDC120, NBDY, KRTAP29-1, NPEPL1, PRSS56, MYCN, RASIP1, ZFP36L2, TIMM9, SLC5A11, PTER, UTP20, MFSD2A, KIAA0586, GPR15LG, ANKRD42-DT,
KCNA1, MYF6, ACKR3, ZNF395, TMEM184A, CHGA, MICAL2, CLDN4, PDE9A, MYOF, BEST3, FAIM, BUB1B-PAK6, CCDC70, ACSS1, WNT2, OVCA2, SNAPC2, IGFALS, TPSG1, ABCG8, GABRD, F2R, ABCD4, RNF145,
CTDNEP1, NWD2, IKZF1, DNALI1, LCMT2, C1QTNF1, TTK, TUBGCP5, DGLUCY, DYNC2I2, PNMA8C, GJC2, NAA50, CHRNA4, PPHLN1, TRAPPC9, MAD2L2, SEC14L5, MTFR1, CLRN1, NUP85, ADRA1A, CLASP2, PIKFYVE, PKN1,
TPM3, BRINP2, SLC23A1, RPE65, UNC13D, IDH1, ATP6V1A, ABCC3, CPPED1, FAM170B, NHLRC1, DRAXIN, ZCRB1, HOATZ, SERTM2, IL25, RIPPLY1, ZNF592, NIPAL1, HPN, GNA13, HYLS1, VTCN1, PATE2, TMEM8B,
HRC, TXNDC16, EMC4, ARSG, FAM221B, WASF3, QPCTL, XAF1, TFE3, GRHPR, PYROXD1, SLC48A1, BCL11B, HAO1, FAM149A, CTRB1, CA5A, GPR63, PRPH2, HTR1B, FBXO41, HCFC1R1, HPX, APAF1, SALL3,
ACBD7, KCNC1, GNG8, TBCC, WBP2NL, LRRC30, HSFY1, TNS2, DSPP, MAP3K9, GRIN2B, PTK7, PCGF1, FAM229B, CPB2, LY6G6F, SUSD3, PLXNB1, ZBTB46, MYBPC3, DPEP2, TNNI1, OR11H7, NOTO, TMEM144,
TUBE1, ZNF770, IKBIP, LNPK, H2AB2, TMEM164, SYT2, ELP4, FBF1, MC3R, PCDH10, RPS28, GTF3C1, GP9, JMJD8, GOLT1A, ABHD3, TFIP11, CKAP2L, DHRS2, ATAD3A, PTCD1, ACVRL1, KCNE1, KCNE4,
NDUFA7, SUSD4, PLEKHB1, ATP8A2, SLC16A13, IMMP1L, DDX47, DHCR24, SLC9A3, CNOT8, ZMPSTE24, ATP6V1G1, ACSL4, KATNIP, GARIN3, SAXO4, FAM246A, LOXHD1, PPA1, CD247, AP1S1, NACA, PDCD1LG2, SLCO2B1, ZEB1,
CCL17, MUC19, EVA1C, AQP6, TTLL11, NANP, KRT19, TM9SF3, KANK3, FGF10, FGF16, SLC19A1, ENC1, RASSF1, QRSL1, B3GNT3, IDUA, SEC24C, RTN4IP1, OR52B6, LCN10, TPM4, PRLH, FSCN2, MTERF3,
ASB12, LMO7, CCL2, PMF1-BGLAP, SLC26A7, TOR4A, MAPRE2, PLEK, SECTM1, POLR2L, NINL, NHLRC3, NAA38, SNCA, LZTS1, DESI2, C1QTNF6, ABHD15, HNF1A, TSPAN4, LINGO1, TRMO, EPOP, ODAD2, ERGIC2,
OR52N2, BTG2, PACRG, RSRC1, ALG8, KRTAP3-1, GSC2, LYPD5, CDK2AP1, CD27, TMEM185A, IP6K2, UBL4A, ZYG11B, BEAN1, LRP2, ANTXRL, SFRP4, SIAH2, AUH, HELZ, MROH9, KIF3B, PROSER1, MRAP,
CALHM3, LCN2, SV2C, CEBPB, TXNIP, TPK1, LDLRAD4, SLC34A2, CCNC, FAM114A1, NELFE, IFT122, ATP2A3, KISS1R, DENND6B, NMU, MRPS34, KRT73, ZBTB32, CRIP2, TTLL1, MOGAT1, PNRC1, PPP1R8, SCMH1,
NEK10, ADCK5, AKR7L, ZZEF1, MECP2, BRCC3, ZBTB14, SLC50A1, ING4, PRSS16, ZNF570, SLAMF7, CREB3L3, CREB3L4, IWS1, PPM1E, SRGAP2, METAP1, CYB5D2, CMIP, USP46, LPIN2, CCDC134, CEP162, SKIC2,
TENT5C, SLC66A1, INTS6L, PRKN, CASTOR1, ODAPH, PPP3CA, NOBOX, TYMS, ANO10, RFNG, FGFR1OP2, GPS1, COL6A2, GABRR3, ALDH3B2, CD52, AAMDC, EHF, HSD17B12, PSMD5, ERICH3, ACOX3, KRT8, ALAS2,
GRAPL, IL31, RARRES2, DCAF17, STK32B, OR8K5, HSPBAP1, PLXNA2, LGALS3, MPZ, S100A4, BRCA2, PAM16, TMEM218, OR2W1, SLC25A43, AMTN, CEP295, CD163L1, CD160, N4BP2, CARD14, UPRT, INHBC, CLTC,
PYCR1, TMEM229A, FAM162A, SRPK3, ASB2, DECR1, KRT84, GPR35, ZC3HAV1, GK5, SND1, H1-5, UPK3BL1, CHLSN, TIMM44, LRRC24, ALPP, LRRN4, ABI2, ADCY9, ACACB, INMT, TRMT44, SLC38A5, UBA3,
OTOP1, PLAC1, FXR1, AGAP2, RAN, PDHX, COL6A1, HELQ, ATRNL1, MAB21L1, SHOC2, CDH18, MRPS18C, PSMD7, ZC3H18, CUEDC2, DUSP21, TTYH3, B4GALT1, SEC22A, AGRN, ZNF654, TEX38, TTF2, NLRP4,
PFKFB4, SMCO2, RXRB, ERC2, KCNE2, SUSD1, SLC39A7, MYOM2, ASPG, SLC30A1, OPRD1, CASP9, TM4SF1, SLC25A3, OR8A1, NIPSNAP3A, COL4A2, COL4A1, ATP13A3, RAB43, GAPDHS, PA2G4, NCLN, ARMC12, C1QC,
DOK4, PRRC2A, ATP5MJ, SGF29, TMEM276, ZFTRAF1, MARCHF11, EIF4E1B, CALCOCO1, TMEM247, CHCHD3, SLC4A2, IGSF1, STIM2, ZNF334, BMS1, VTI1A, OSCAR, PARD3, TCP11X1, EMX1, SBDS, CH25H, ACE, KRT15,
KIF4B, PPDPF, AK1, STMND1, AP4E1, CARD11, PPY, SAR1A, IQSEC3, TRAF3, SPDEF, ZNF169, MCMBP, CFLAR, SLC37A4, TTLL9, OR6A2, DNAJB11, SERPINF1, NQO1, INS, DNASE2, SLC23A3, WNK2, CD300LB,
SLC15A1, NRBF2, DUSP12, ERN2, SRP19, CAPNS2, TMEM151B, ZNF469, FOXA1, ATG9B, MADD, SCAND1, CISD1, EIF2AK1, ANGPT4, SLC22A15, CLDN2, TRIM66, CD79B, TFEB, ARHGEF38, CREB3L1, CNOT6, CCDC122, THSD7A,
ANO1, NDUFB10, MYH7, OPRM1, YIPF6, BGN, DRC9, PPP1R21, PCSK7, TMUB1, DCN, ARL3, ZC3H12C, SLC4A3, PROK2, MRPL14, SCARF1, ODF2, ANKRD33B, CD59, FXN, FBP1, SCD, MYPOP, KLHL6,
HDAC5, SLURP1, OR10J5, PMM2, TMEM186, PRNP, TBC1D2B, FSTL4, URGCP, NONO, CACNA2D3, MYCL, THEM6, AKAP8L, GLMP, SELENBP1, RHOU, FAM81A, CLCN2, IL2RG, TCAIM, B3GNT4, UBE2O, EIF1, CACNA1E,
UNC13A, QRFPR, UNC13C, PDLIM4, ATXN7L1, IGFL4, CHAMP1, TRH, SLC6A1, SARAF, ACR, TAOK2, CPNE1, THUMPD2, POLR2H, TMCO6, EEF2K, GDF15, IVNS1ABP, SLAMF6, SLC9A9, GUCY1A2, SLC12A1, AP3B1, SPAG4,
SLC35A3, PMP22, TMIGD1, DIP2A, YPEL1, ELFN1, SARS1, SELENOM, SELENOP, NSG2, RIMOC1, PPP4R3C, ALKAL2, PDK3, DDIT3, PCDHAC2, KCNA4, SLC35F2, APEH, LGALS12, CYTH4, AEN, EIF4EBP1, SOSTDC1, NTN5,
PPIC, TEX19, PCDHGA5, ST6GAL2, TBXA2R, CNOT4, ARL2BP, ZNF627, PRM2, JAK2, TSLP, AQP8, SV2B, PLBD1, RFX3, LRRC45, AXL, TRIM26, GRWD1, OR10G3, DNAJB1, GRIK1, PPP1R3A, SHBG, SSPN,
LXN, RNASE9, ZNF569, HACD4, TIE1, GPA33, HES2, ZBTB24, CLVS2, SPPL2C, LRRIQ1, MYL6B, NLRP10, TLK1, CACNB3, ARHGEF10L, PLXNB3, WTAP, PPP1R1C, RAB1B, NDST3, CELA3A, SLMAP, CRB2, ZNF202,
BPGM, ADAMTS7, ALDH4A1, MYO7A, MLLT10, ATP6V1B1, ZNF597, GNAI2, HSP90AB1, LZTS2, S100B, SASH1, DDTL, MYO18B, TAF1C, IQCF3, GOLM2, TIMM29, RTF2, CENATAC, WASHC3, DOP1A, H2AJ, UQCC6, TENT5D,
AIRIM, PPP3CC, ADAM18, PBLD, DPH3, MYH7B, SLC6A20, PRSS38, B4GALNT4, RRP9, DYNLL2, STAT5B, RIC8B, C2CD4D, CLASRP, CLEC4C, EEF1D, CRTAC1, AKR1B10, KRT7, FBXL3, SMYD5, SERPIND1, CEACAM18, RUFY4,
ALOX5AP, SUN1, SLITRK2, TESK1, NCAPG, ABCD2, XPR1, VPS37C, ADAM28, STOML3, BLOC1S5, NDUFB8, DNHD1, ZAP70, RASSF2, VSX1, B3GNT6, TMEM82, FERMT1, TMEM71, NPRL2, FSD1, MFAP5, OLFM2, SCAPER,
DCDC2, ZBTB47, ERN1, RTN3, ADRB2, MTBP, USP24, CFAP70, MAL2, PAPLN, KHDRBS3, PIGO, PPP1R15A, SLC25A15, SNX27, CD47, CD40, ING5, SCRT1, RERG, PLEKHA4, TPTE, NHSL1, SCART1, GINS2,
CAPN8, METTL8, PCMTD2, GPSM2, SPC24, RAB3B, NOSTRIN, USP47, VAT1L, GTF2IRD1, SEMA4B, PRRC1, H1-6, PIERCE1, TMEM266, DYNLT4, CFAP141, TERB1, CBY2, SPMIP11, DLGAP2, ZNF839, ZBTB7C, PCSK9, GPR143,
NCOA5, OR4D1, FANCA, OTOP3, YY1AP1, UPF1, CRHR1, HSD17B1, CDH15, OR4A16, HOXD1, NUP214, HGH1, SCFD2, CXCR2, TUBB, DHX8, OR51V1, KRT9, SPTBN5, MBOAT1, MRPL49, LALBA, DMBT1, ATXN1L,
SH2D3C, APOL6, CHAD, THEM5, SYS1, IL18BP, STYXL1, TMEM39A, UTP6, MAP2K5, SLC43A2, TREML4, SLC44A1, SRP68, MS4A18, UBE2H, UBE2Z, FOLR2, KCNJ8, AIFM2, SH2D6, CCNB2, MDH2, EGFL7, CELF5,
SLC46A3, EPN1, NDRG2, KBTBD12, UCP2, KIAA0232, WSCD2, GIGYF1, IDH3A, TOP3A, DTX4, PIK3AP1, KTI12, ST3GAL3, IL1R1, ASIC4, IQGAP3, DDX3Y, TRMT13, TRIOBP, LY6E, TBC1D30, STMN1, DUSP4, ADGRG2,
CCER1, OR6N2, ERG28, AJM1, JHY, SMIM30, NHERF4, SLC35D4, SLC71A1, BCL2A1, CCDC175, NPC1, SRD5A3, PSMB3, NACC2, DONSON, ABLIM1, ARPIN-AP3S2, EFCC1, KRIT1, SCUBE2, COL9A1, MESP2, LENEP, ABHD12B,
PKIA, CPA2, WFDC1, SALL1, TBC1D15, CRYBB1, PALM, S100A11, GOLPH3L, MSL2, GP1BA, JMJD6, KRT17, PLA2G4D, ONECUT1, PTGDS, SLITRK4, TNFRSF10D, CLCNKA, AGPAT1, SLC34A1, TMPRSS12, UBTD1, ZNF407, SPIN4,
MAP4K5, PXK, NRSN2, FEM1C, FGF6, NCK2, LGR6, CCDC30, STC2, PFDN4, METTL23, MKI67, CYP4F12, MNS1, ZNF233, ASPN, SCNN1G, MANSC4, GPR137C, RIMBP2, TUT1, HOMER2, SEMA6A, ADGRE1, SACK1C,
PARP3, OR5P3, USH1G, MICAL3, SNRPA, PCDHA3, FIG4, IRF5, UNK, SCYL3, PPIL2, L1CAM, GZMB, REC114, DLC1, SERBP1, PPM1H, PNPLA6, THSD7B, ABCA8, RDH8, CYP21A2, GPX3, EFNB3, C3AR1,
ELAPOR1, SGO2, POGLUT3, TESMIN, CIROP, FAM240A, SMPD1, TTC27, DNPH1, ZNF605, PCSK2, ADCY5, IGSF10, MRPS5, IPMK, PWP2, DOCK1, SMIM14, RAD54B, KLK8, PTDSS2, WBP2, PCDH15, MUC17, XK,
PHF8, SPINK9, DCAF6, TMEM60, TIGD3, GCH1, EXTL3, FYCO1, IBA57, ACOXL, SPTBN4, ZNF365, FBXO39, PLA2G4C, GNG3, OR5L1, BPIFA3, PMEPA1, AGO3, C5AR1, POU3F3, STOX2, KCTD11, APRT, TRPM4,
CACNA2D4, ANKRD9, SLC19A2, TMEM215, LOXL1, ICAM2, CD36, ADAMTS14, LTBR, BLOC1S2, TENM4, SPHK2, NUDT13, TRIM47, TRIM42, CYTL1, GLRA3, COX10, FBXW2, MROH2B, RDH11, B3GALT2, UBE2K, SPECC1L, EFNA4,
RPP38, NCBP1, ATG14, UQCRFS1, FLYWCH2, FIGNL1, ZNF503, SRMS, PLEKHG6, UQCRC2, KLHL34, PLCXD3, RGS9BP, CYP11A1, C1QTNF3, GLI2, TOX4, PCCA, F5, TYW5, IQCF5, TCERG1L, TSTD2, GPX6, RCAN3,
PRXL2A, GARRE1, ALPL, OR1S2, MAP1B, TC2N, MEIS3, GLDC, SLC25A34, MNDA, DCC, CEP120, OR8B4, NCR1, TPI1, GPR62, FERMT3, BBOX1, MOB3C, TGFB1I1, OCIAD1, P2RY12, SNAPC5, POU2AF1, HTR1A,
TP53I13, BPIFB2, FAM50A, KLHL8, A3GALT2, TIGIT, MRPL46, CAV1, HS3ST4, OR3A1, PLA2G4F, OR8H3, HSPB7, BARHL2, PRKG1, AZIN2, SHMT1, RCC2, LRRC31, KLHL20, ZNF641, GALNT5, MAP4K3, SUCO, FXYD3,
POLR1B, BTBD19, WAC, SLC27A1, CENPL, RBPMS2, NRXN1, ZFAND5, BMP5, CHD6, RRP15, MTAP, ARRDC4, OR52W1, ACIN1, ASB17, PEX14, OSBPL9, RNF168, SIRPB1, BLZF1, PLXDC2, NEK11, FMNL3, FLT3,
ZMAT4, SRSF3, HAAO, PTPRG, WASL, BBS2, OR8D2, INAFM2, APOLD1, MRPL33, PPP2CB, ARFIP1, PACSIN1, SEPHS2, HIP1R, ASB11, SEMA4D, HTRA3, CLDN15, PAXX, ODR4, MARCHF6, SMIM26, ZNRD2, SELENOV,
CFAP73, RIIAD1, SRD5A1, SLC17A1, TEX29, PDE11A, ENO1, PDSS1, MPHOSPH9, SLC22A2, SERPINB1, SCGB1C2, KLHL14, IFT46, MYADML2, IRAK1BP1, ARCN1, ZNF276, MAPKAPK3, DSE, GRIN3A, TCP10L, SNX31, MAB21L2, ITM2A,
HOOK3, NMRAL1, APP, SRRM1, FNDC8, FBXO33, STAB1, FNIP1, SLC9B2, GHR, SF1, HHIPL1, MRFAP1L1, UBIAD1, OR10G6, INPP5A, FAF2, EGLN2, ACAP2, IGF2BP1, IGF2BP2, LCA5L, SLC22A9, BMP6, PMEL,
NECAP1, SMC1A, SYNDIG1L, ERMARD, HCST, CTTNBP2, SFXN3, MORN3, MUSK, CALN1, HCCS, VEPH1, ZNF667, GFRA2, ARFGAP2, SCG5, MTNR1B, COL6A6, GRB2, SEMA3B, RASAL3, PCK2, TARM1, TAS1R3, WNT9B,
PIM2, BEST2, OR13H1, CDKL2, KDM4B, USP44, RD3, SEC63, HRNR, AVPR1A, FAM241B, ANTKMT, DENND11, SEPTIN6, PIERCE2, MTRFR, DYNLT2, RSKR, CIMIP4, SLC36A3, VPS13B, KLHL10, ROCK1, ACSBG2, TXNL1,
STIM1, LRRK1, TEKT1, SEC14L2, RAB5C, ALDH3B1, SLC12A4, UGT8, PRKDC, HDGFL1, RNFT1, FAM222A, RORB, ABHD1, PAOX, FITM2, CCNI, KCTD8, AOC1, RNASE1, SDC2, TP53INP2, RPEL1, MYSM1, GNAL,
FOXJ1, ADAT3, PTGER2, KCNMB3, FABP7, TFPI2, RRAD, UGT1A7, EXO5, ALOX12, COQ10A, SIGLECL1, TRIAP1, HECA, ATP6V0E1, SRSF1, CRY1, KRTDAP, LIPI, DMTF1, FPGS, SLPI, TMEM17, NT5C3B, FGGY,
OVOL2, LTK, DYSF, GPR37L1, SCAMP4, EEF1AKMT4-ECE2, DIPK2A, TMEM275, TEX47, GJB6, SPRR4, DMRTA2, MYCBP2, ZCCHC12, PTGES2, NMT1, GTF2F1, FEZF2, ACAA1, ACSM1, CARNS1, GXYLT1, DCAKD, ANXA5, ANXA9,
OR14A2, SLC25A23, FAM161A, LVRN, TPM2, FOXB1, OR10Q1, SOX11, SPINK2, VTA1, RP1L1, SOX8, BTAF1, RYR1, EIF2AK4, PTPRE, CCDC18, CHRD, CATSPERG, ARPC3, VSIG2, PCNX3, FMC1-LUC7L2, SEPTIN12, IHO1,
TSR3, RPS20, SPATA2, MMACHC, UXT, MYO1F, GNPTG, TFRC, RAB2B, OLIG2, COBL, FA2H, OVGP1, ACOT8, HSPA2, CYP4F2, SPATA31F1, INSYN1
